# ME1 HAEMATOPOIETIC AND LYMPHOID TISSUE

Organism: Homo sapiens
Source: Enrichr library Cancer Cell Line Encyclopedia
Set type: genes highly expressed in a cancer cell line relative to other lines
Resource: https://portals.broadinstitute.org/ccle/home

Genes (403):
AAR2 ABHD16B ACAP1 ACAT1 ACE ACOT11 ACSF3 ACSS1 ACTL10 ADCY3 ADGRB1 ADGRE2 ADGRG3 ADORA3 AIF1 AIP AMER1 ANGPTL6 ANKRD13D APLN APOBR ARFGAP1 ARHGAP25 ARHGAP9 ARID5A
ARMH1 ARRB1 ASPNAT ATG16L2 ATP2A1 ATP6V0A2 ATP8B4 AZU1 B3GNT2 B3GNT8 BAALC BAALC-AS2 BAHD1 BCL2 C11orf21 C16orf54 C1orf162 C1QTNF4 C22orf31 C3orf36 C3orf80 CACNA1F CACNA1H CALN1 CAPN11
CARD9 CASS4 CCDC61 CCDC63 CD244 CD300A CD300LF CD34 CDH26 CDS2 CEACAM4 CEBPA CERS1 CFP CHMP6 CIAO3 CIB3 CLC CLCN7 CLDN10 CLDN15 CLDN5 CLEC11A CLEC14A CLEC5A
COL24A1 COQ8A CPA3 CPSF1 CPT1A CPXM1 CRACR2A CRHBP CRMA CRYBB2 CSF3R CST7 CTSW CUL9 CYTL1 DDN DDO DEAF1 DENND3 DENND6B DEPDC5 DFFB DIAPH1 DLGAP3 DNAH1
DNAJC4 DOC2A DOK1 DPAGT1 DYM DYNLT5 DYSF EGFL7 EMID1 EMILIN1 EML3 EPCIP ERG ESAM ESPNL FAM124B FAM24A FAM30A FAM53A FARSA FBXW9 FCN3 FES FGD5 FGF22
FLJ90757 FLT3 FLT4 FLVCR2 GAB3 GAPT GBGT1 GBP5 GCSAML GFI1 GFI1B GGT5 GHRL GIPC3 GIT1 GPATCH2L GPR12 GPR146 GPR62 GPSM1 GPT GRIK5 GRK2 HAVCR2 HBQ1
HCST HEATR9 HEMGN HESX1 HINFP HPGDS HPS6 ICAM3 ICAM4 ICOSLG IGHMBP2 IGLL1 IL10RA IL17D IL18BP INKA1 INSL3 IRAK3 IRF5 IRGC IRGM ITGA2B ITGA9 ITGB2 ITM2A
ITPKA JAK3 KCNAB2 KCNE3 KCNJ5-AS1 KCNK16 KCNK17 KCNQ4 KDM8 KIT KLF1 KLRF1 LAIR1 LAMTOR1 LCNL1 LCT LGALS12 LGALS13 LGALS9 LINC00173 LINC00307 LKAAEAR1 LOC100505711 LOC100505718 LOC100505906
LOC100505976 LOC100506606 LOC100506882 LOC100507392 LOC100507525 LOC155060 LOC219731 LOC284998 LOC401324 LOC643072 LOC728723 LRCH4 LRRC70 LST1 LTC4S LTK LYL1 LYRM4 MACROH2A1 MAN2B1 MATK MED12 MEGF10 MGRN1 MIDEAS
MLC1 MMEL1 MPL MPND MPO MRGPRG-AS1 MRTFA MYH11 MYLK2 MYO1F MYO1G MYOZ3 N4BP2L1 NADSYN1 NAT8B NCR2 NEU3 NEURL2 NFE2 NFRKB NINJ2 NLRC3 NOP53 NPAP1 NPR3
NRGN NRROS NRXN2 NXF3 OPRL1 OR2B3 OXER1 P2RY8 PADI4 PARVG PATZ1 PCP2 PDE1B PDX1 PECAM1 PLCB2 PLCH1 PLD4 PLEK PMCHL1 POLR1A PRAM1 PRDM8 PRR22 PRSS21
PTGIR PTK2B PTPRCAP R3HDM4 RAB11FIP3 RAB37 RAB3C RAD9A RALGAPA2 RASGRP2 RASGRP4 RASL10A RD3 RELT RGL4 RGS18 RHEX RIN3 RNASE2 RNASE2CP RNF214 ROBO4 RPS6KA4 RREB1 RTEL1-TNFRSF6B
RTN4R RUNX1 RXFP1 RXFP3 SART1 SCAMP2 SCARF1 SCARNA17 SDK2 SDS SEC14L5 SEMA4A SF3B2 SHBG SIK3 SLA2 SLC17A9 SLC18A2 SLC19A1 SLC22A16 SLC24A1 SLC25A42 SLC27A6 SLC2A5 SLC37A4
SLC39A3 SLC45A3 SLC6A11 SLC9A3 SLC9C2 SLCO5A1 SMIM24 SNAI1 SNAI3 SOX14 SPI1 SPINK2 SPN SRY ST18 STAB1 STARD8 STAT5A STAT5B STK32C STYXL2 SVOPL SYNE3 SYNGR1 TAAR8
TAL1 TBC1D10C TBXA2R TBXAS1 TDRD9 TFEC TIE1 TIGD5 TIPE2 TMEM119 TMEM121 TMEM221 TMIGD2 TNFSF13B TPSAB1 TREML1 TRIM35 TRIM46 TRIM65 TRPC2 TSPAN32 TSPOAP1 TSSK6 TTC31 TUBGCP6
TYROBP UBA7 UBOX5 UMODL1 UNC13D VASH1 VNN1 VPS11 VPS26B VSTM1 VWA5B1 VWCE VWF WT1 ZBTB16 ZBTB3 ZC3H10 ZDHHC24 ZDHHC8BP ZGLP1 ZNF22-AS1 ZNF385C ZNF496 ZNF70 ZNF747
ZNF792 ZNF852 ZSWIM3
